Organism: Mus musculus
Source: Enrichr library MGI Mammalian Phenotype 2017
Set type: genes associated with a phenotype

Genes (46):
- Acsf2 (acyl-CoA synthetase family member 2)
- Alg2 (ALG2 alpha-1,3/1,6-mannosyltransferase)
- Ap4e1 (adaptor-related protein complex AP-4, epsilon 1)
- Bbox1 (gamma-butyrobetaine hydroxylase 1)
- Bbs4 (Bardet-Biedl syndrome 4)
- Ccdc120 (coiled-coil domain containing 120)
- Chn1 (chimerin 1)
- Chtf18 (CTF18, chromosome transmission fidelity factor 18)
- Cyb5d2 (cytochrome b5 domain containing 2)
- Dcaf10 (DDB1 and CUL4 associated factor 10)
- Dnajc28 (DnaJ heat shock protein family (Hsp40) member C28)
- Foxo3 (forkhead box O3)
- Ghrhr (growth hormone releasing hormone receptor)
- Hjv (hemojuvelin BMP co-receptor)
- Hsd17b1 (hydroxysteroid (17-beta) dehydrogenase 1)
- Htr1a (5-hydroxytryptamine (serotonin) receptor 1A)
- Htr1b (5-hydroxytryptamine (serotonin) receptor 1B)
- Ilk (integrin linked kinase)
- Isca1 (iron-sulfur cluster assembly 1)
- Kif1b (kinesin family member 1B)
- L1cam (L1 cell adhesion molecule)
- Moxd1 (monooxygenase, DBH-like 1)
- Myh1 (myosin, heavy polypeptide 1, skeletal muscle, adult)
- Myo3a (myosin IIIA)
- Npm3 (nucleoplasmin 3)
- Parp8 (poly (ADP-ribose) polymerase family, member 8)
- Pitx3 (paired-like homeodomain transcription factor 3)
- Postn (periostin, osteoblast specific factor)
- Prep (prolyl endopeptidase)
- Ptms (parathymosin)
- R3hcc1l (R3H domain and coiled-coil containing 1 like)
- Rad1 (RAD1 checkpoint DNA exonuclease)
- Rimklb (ribosomal modification protein rimK-like family member B)
- Rnf10 (ring finger protein 10)
- Rnf25 (ring finger protein 25)
- Setd6 (SET domain containing 6)
- Slc46a3 (solute carrier family 46, member 3)
- Sycp3 (synaptonemal complex protein 3)
- Syn3 (synapsin III)
- Tmem151b (transmembrane protein 151B)
- Tmem79 (transmembrane protein 79)
- Tmod2 (tropomodulin 2)
- Tppp (tubulin polymerization promoting protein)
- Trip13 (thyroid hormone receptor interactor 13)
- Ydjc (YdjC homolog (bacterial))
- Zfp42 (zinc finger protein 42)

Gene set: MP:0011275 abnormal behavioral response to light
